# monovalent cation:proton antiporter activity (GO:0005451)

Organism: Caenorhabditis elegans
Source: WormEnrichr library GO Molecular Function 2018
Set type: genes annotated to a Gene Ontology molecular function

Genes (9):
- nhx-1 (Sodium/hydrogen exchanger)
- nhx-2 (Na(+)/H(+) exchanger protein 2)
- nhx-3 (putative Na(+)/H(+) antiporter nhx-3)
- nhx-4 (Sodium/hydrogen exchanger)
- nhx-5 (Sodium/hydrogen exchanger)
- nhx-6 (Sodium/hydrogen exchanger)
- nhx-8 (Sodium/hydrogen exchanger)
- nhx-9 (putative Na(+)/H(+) antiporter nhx-9)
- pbo-4 (Na(+)/H(+) exchanger protein 7)
